Organism: Drosophila melanogaster
Source: Gene Ontology annotations
Aspect: molecular function
Evidence codes: IPI physical interaction; TAS traceable author statement

Genes annotated directly (3):
- eIF5B (eukaryotic translation initiation factor 5B): enables, TAS PMID:11700288
- Fmr1 (Fragile X messenger ribonucleoprotein 1): enables, IPI with me31B PMID:17178403
- tral (trailer hitch): enables, IPI with me31B PMID:17178403

GO term: DEAD/H-box RNA helicase binding
Binding to a DEAD/H-box RNA helicase.
Identifier: GO:0017151
Parent terms: is a enzyme binding
